Phenotype: resistance to chemicals: normal (cobalt(2+))
Species: Saccharomyces cerevisiae S288C
Database: Saccharomyces Genome Database phenotype annotations
Parent terms: is a resistance to chemicals: normal

Genes whose perturbation gives this phenotype (1):
- TPO1 (polyamine transporter TPO1): overexpression, classical genetics PMID:9920864
